# slit diaphragm

Organism: Gallus gallus
Source: Gene Ontology annotations
Aspect: cellular component
Evidence codes: IEA electronic annotation

A specialized cell-cell junction found between the interdigitating foot processes of the glomerular epithelium (the podocytes) in the vertebrate kidney, which is adapted for facilitating glomerular filtration.

Genes annotated directly (3):
- TRPC6 (transient receptor potential cation channel subfamily C member 6): located in, IEA
- CD2AP (CD2 associated protein): is active in, IEA
- NPHS2 (NPHS2, podocin): colocalizes with, IEA

Identifier: GO:0036057
Parent terms: is a filtration diaphragm
